# establishment of protein localization to organelle (GO:0072594)

Organism: Homo sapiens
Source: miEAA, GO Annotations indirect mature

microRNAs (15):
hsa-miR-122-5p, hsa-miR-1227-3p, hsa-miR-186-5p, hsa-miR-23a-3p, hsa-miR-23a-5p, hsa-miR-320a-3p, hsa-miR-378a-3p, hsa-miR-3960, hsa-miR-4467, hsa-miR-484, hsa-miR-615-3p, hsa-miR-6869-3p, hsa-miR-744-5p, hsa-miR-8072, hsa-miR-92a-3p
